Organism: Bos taurus
Source: Gene Ontology annotations
Aspect: biological process
Evidence codes: IBA biological aspect of ancestor; IEA electronic annotation; ISS sequence or structural similarity

Genes annotated directly (5):
- SH3RF1 (SH3 domain containing ring finger 1): involved in, ISS; IBA
- ASTN1 (astrotactin 1): involved in, IEA; IBA
- RAC1 (Rac family small GTPase 1): involved in, IEA; ISS
- CCK (cholecystokinin): involved in, ISS PMID:15152034
- CDK5R1 (cyclin dependent kinase 5 regulatory subunit 1): involved in, ISS; IEA

Genes annotated directly: involved in, IEA (15):
ASTN2 CEP85L DCX FAT3 KIAA0319 LRP12 MDGA1 NDE1 NDNF NOTCH3 NRP2 NTRK2 PAFAH1B1 RELN TUBA1A

Genes annotated directly: involved in, IBA (8):
TUBB2B, DCC, NEO1, DCDC2, FNDC1, ABI2, TRIM46, KIAA0319L

Genes annotated directly: involved in, ISS (8):
- RAPGEF2 (Rap guanine nucleotide exchange factor 2)
- GJA1 (gap junction protein alpha 1)
- POMGNT2 (protein O-linked mannose N-acetylglucosaminyltransferase 2 (beta 1,4-))
- GPM6A (glycoprotein M6A)
- ELP3 (elongator acetyltransferase complex subunit 3)
- SEPTIN14 (septin 14)
- ADGRL3 (adhesion G protein-coupled receptor L3)
- DDIT4 (DNA damage inducible transcript 4)

Further genes annotated to more specific terms (6):
VEGFA, SOX1, SEMA3E, PLXNA1, MEST, PLXNA3

GO term: neuron migration
The characteristic movement of an immature neuron from germinal zones to specific positions where they will reside as they mature.
Identifier: GO:0001764
Synonyms: neuron chemotaxis; neuronal migration
Parent terms: is a cell migration; part of generation of neurons
Child terms with annotated genes: gonadotrophin-releasing hormone neuronal migration to the hypothalamus (4); motor neuron migration (2); radial glia-guided pyramidal neuron migration (1); interneuron migration (1)
